BLOC1S4 (Homo sapiens): relations recorded in curated interaction databases

BLOC1S4 interacts with AIMP2 (IntAct/BioGRID) [PMID 21900206]; BLOC1S1 (IntAct/BioGRID/HPRD) [PMID 15102850, 22203680, 33961781]; BLOC1S2 (BIND/IntAct/BioGRID/HPRD) [PMID 12191018, 15102850, 22203680]; BLOC1S3 (IntAct/HPRD) [PMID 12191018, 22203680]; BLOC1S5 (IntAct/BioGRID/HPRD) [PMID 12191018, 12576321, 22203680, 33961781]; BLOC1S6 (BIND/IntAct/BioGRID/HPRD) [PMID 12191018, 15102850, 22203680, 33961781]; BORCS7 (BioGRID) [PMID 33961781]; BRK1 (BioGRID) [PMID 33961781]; CNGA4 (BioGRID) [PMID 33961781]; DTNBP1 (IntAct/BioGRID/HPRD) [PMID 12191018, 22203680, 26186194, 28514442, 33961781]; EPB42 (HPRD) [PMID 12576321]; EXOC1 (IntAct/BioGRID) [PMID 28514442, 33961781]; FAM9C (BioGRID) [PMID 33961781]; POC1A (BioGRID) [PMID 33961781]; POC1B (IntAct/BioGRID) [PMID 28514442, 33961781]; RIGI (BioGRID) [PMID 32513696]; SNAPIN (BIND/IntAct/BioGRID/HPRD) [PMID 12191018, 15102850, 22203680]; WASHC3 (IntAct/BioGRID) [PMID 28514442, 33961781]; XPO1 (BioGRID) [PMID 26673895].
BLOC1S4 is in a complex with AP3B1 (CORUM) [PMID 16837549]; AP3B2 (CORUM) [PMID 16837549]; AP3D1 (CORUM) [PMID 16837549]; AP3M1 (CORUM) [PMID 16837549]; AP3M2 (CORUM) [PMID 16837549]; AP3S1 (CORUM) [PMID 16837549]; AP3S2 (CORUM) [PMID 16837549]; BLOC1S1 (IntAct/CORUM) [PMID 14681455, 15102850, 16837549, 22203680]; BLOC1S2 (IntAct/CORUM) [PMID 14681455, 15102850, 16837549, 22203680]; BLOC1S3 (IntAct/CORUM) [PMID 14681455, 15102850, 16837549, 22203680]; BLOC1S5 (IntAct/CORUM) [PMID 14681455, 15102850, 16837549, 22203680]; BLOC1S6 (IntAct/CORUM) [PMID 14681455, 15102850, 16837549, 22203680]; DTNBP1 (IntAct/CORUM) [PMID 14681455, 15102850, 16837549, 22203680]; HPS3 (CORUM) [PMID 16837549]; HPS5 (CORUM) [PMID 16837549]; HPS6 (CORUM) [PMID 16837549]; SNAPIN (IntAct/CORUM) [PMID 14681455, 15102850, 16837549, 22203680].